Set: PMC10243915-uxad037 Suppl Supplementary Table s1a.pdf-30-DYRK2 DYRK2
Species: Homo sapiens
Database: Enrichr library Rummagene kinases
Study: PMC10243915
Set type: gene sets mined from supplementary tables of open-access papers
Resource: https://rummagene.com/

Genes (31):
TMEM191C, SUPV3L1, CMTR1, ESYT1, GADD45G, ALKBH5, TNK2, TAF1B, ZNF3, NME3, PSMD14, ITFG1, IRF8, CASP7, TMEM191B, XKR8, PLAC8, TRMO, DNMT3B, CNR2, ATF4, SLC2A5, ESPNL, RPA2, RSPH14,
TBP, FBXW11, TIGAR, ASB1, RPRD2, MCTS1
